GO term: PAS complex
Species: Rattus norvegicus
Database: Gene Ontology annotations
Description: A phosphatidylinositol kinase complex that contains a phosphatidylinositol-3-phosphate 5-kinase subunit (Fab1p in yeast; PIKFYVE in mammals), a kinase activator, and a phosphatase, and may also contain additional proteins; it is involved in regulating the synthesis and turnover of phosphatidylinositol 3,5-bisphosphate. In mammals the complex is composed of PIKFYVE, FIG4 and VAC14. In yeast it is composed of Atg18p, Fig4p, Fab1p, Vac14p and Vac7p.
Identifier: GO:0070772
Parent terms: is a transferase complex, transferring phosphorus-containing groups; is a membrane protein complex; part of vacuolar membrane
Aspect: cellular component
Evidence codes: IBA biological aspect of ancestor; IEA electronic annotation; ISO sequence orthology

Genes annotated directly (3):
- Fig4 (FIG4 phosphoinositide 5-phosphatase): part of, ISO
- Pikfyve (phosphoinositide kinase, FYVE-type zinc finger containing): part of, ISO
- Vac14 (VAC14 component of PIKFYVE complex): part of, IEA; IBA; ISO
